# migraine without aura

Organism: Saccharomyces cerevisiae S288C
Source: Alliance of Genome Resources disease annotations
Evidence codes: IEA electronic annotation

A migraine that is characterized by migraine headaches that are not accompanied by an aura.

Associated genes (5):
- ENO2 (phosphopyruvate hydratase ENO2): marker via orthology, IEA based on ENO2 (Hsa)
- ERR2 (phosphopyruvate hydratase ERR2): marker via orthology, IEA based on ENO2 (Hsa)
- ENO1 (phosphopyruvate hydratase ENO1): marker via orthology, IEA based on ENO2 (Hsa)
- ERR3 (phosphopyruvate hydratase ERR3): marker via orthology, IEA based on ENO2 (Hsa)
- ERR1 (phosphopyruvate hydratase ERR1): marker via orthology, IEA based on ENO2 (Hsa)

Identifier: DOID:12783
Synonyms: Common Migraine; Common Migraines; MGOA
Parent terms: is a migraine
